imatinib
Homo sapiens, Harmonizome dataset CTD Gene-Chemical Interactions

Link: http://ctdbase.org/detail.go?type=chem&acc=C097613
Set type: chemical
Association: gene-chemical associations by manual literature curation
Measurement: association by literature curation

Genes (74):
- LYN (LYN proto-oncogene, Src family tyrosine kinase)
- PTEN (phosphatase and tensin homolog)
- CXCL8 (C-X-C motif chemokine ligand 8)
- AICDA (activation induced cytidine deaminase)
- STAT1 (signal transducer and activator of transcription 1)
- RET (ret proto-oncogene)
- COL1A1 (collagen type I alpha 1 chain)
- BAD (BCL2 associated agonist of cell death)
- CXCL9 (C-X-C motif chemokine ligand 9)
- BCL2 (BCL2 apoptosis regulator)
- BCL2L11 (BCL2 like 11)
- DOK1 (docking protein 1)
- PECAM1 (platelet and endothelial cell adhesion molecule 1)
- IFNG (interferon gamma)
- RB1 (RB transcriptional corepressor 1)
- HMOX1 (heme oxygenase 1)
- VEGFA (vascular endothelial growth factor A)
- MAPK3 (mitogen-activated protein kinase 3)
- STAT5A (signal transducer and activator of transcription 5A)
- H2AX (H2A.X variant histone)
- CCL2 (C-C motif chemokine ligand 2)
- SOHLH1 (spermatogenesis and oogenesis specific basic helix-loop-helix 1)
- SOX17 (SRY-box transcription factor 17)
- MTOR (mechanistic target of rapamycin kinase)
- CASP3 (caspase 3)
- ABL1 (ABL proto-oncogene 1, non-receptor tyrosine kinase)
- PIK3R1 (phosphoinositide-3-kinase regulatory subunit 1)
- TNF (tumor necrosis factor)
- CRKL (CRK like proto-oncogene, adaptor protein)
- BAX (BCL2 associated X, apoptosis regulator)
- CXCL10 (C-X-C motif chemokine ligand 10)
- BCR (BCR activator of RhoGEF and GTPase)
- RELA (RELA proto-oncogene, NF-kB subunit)
- PCNA (proliferating cell nuclear antigen)
- CCND3 (cyclin D3)
- PPP2CA (protein phosphatase 2 catalytic subunit alpha)
- CDKN1B (cyclin dependent kinase inhibitor 1B)
- KRT14 (keratin 14)
- AKT1 (AKT serine/threonine kinase 1)
- BID (BH3 interacting domain death agonist)
- CDK6 (cyclin dependent kinase 6)
- IL1B (interleukin 1 beta)
- SQSTM1 (sequestosome 1)
- BCL2L1 (BCL2 like 1)
- RPS6 (ribosomal protein S6)
- MAPK14 (mitogen-activated protein kinase 14)
- DIABLO (diablo IAP-binding mitochondrial protein)
- PTGS2 (prostaglandin-endoperoxide synthase 2)
- RPS6KB1 (ribosomal protein S6 kinase B1)
- PDGFB (platelet derived growth factor subunit B)
- KRT5 (keratin 5)
- ABCC10 (ATP binding cassette subfamily C member 10)
- IGF1 (insulin like growth factor 1)
- EIF4EBP1 (eukaryotic translation initiation factor 4E binding protein 1)
- CASP8 (caspase 8)
- BIRC5 (baculoviral IAP repeat containing 5)
- NFKBIA (NFKB inhibitor alpha)
- ABCB11 (ATP binding cassette subfamily B member 11)
- ABCB1 (ATP binding cassette subfamily B member 1)
- EIF4E (eukaryotic translation initiation factor 4E)
- NFKB1 (nuclear factor kappa B subunit 1)
- CDC25A (cell division cycle 25A)
- SLC22A2 (solute carrier family 22 member 2)
- FGFR3 (fibroblast growth factor receptor 3)
- MCL1 (MCL1 apoptosis regulator, BCL2 family member)
- PRKCD (protein kinase C delta)
- PPARG (peroxisome proliferator activated receptor gamma)
- ABCG2 (ATP binding cassette subfamily G member 2 (JR blood group))
- KIT (KIT proto-oncogene, receptor tyrosine kinase)
- JUN (Jun proto-oncogene, AP-1 transcription factor subunit)
- MAPK1 (mitogen-activated protein kinase 1)
- LCK (LCK proto-oncogene, Src family tyrosine kinase)
- PDGFRA (platelet derived growth factor receptor alpha)
- PDGFRB (platelet derived growth factor receptor beta)
